Organism: Mus musculus (genes given as human orthologs)
Source: Harmonizome dataset Allen Brain Atlas Adult Mouse Brain Tissue Gene Expression Profiles
Set type: tissue
Association: gene-tissue associations by differential expression of gene across tissues
Measurement: gene expression by in situ hybridization

High expression (407):
TUBE1, MSR1, H1-6, KCND1, AIRIM, ZRANB3, XRCC3, RBM18, TRMT9B, PKHD1L1, TEKT5, TMEM236, CDC25C, SHOC1, SPIB, ARHGAP28, PDLIM1, STC2, GALE, CERCAM, MYBL1, CDH20, SIX6, LIPM, POU4F2,
ARL13A, UBE2W, KIF20A, RNF212, TNRC6B, CPLX3, RUMY1, PLXNA3, GZF1, ATP7A, SLAMF1, IFT43, COL5A1, TRPA1, IL38, CD34, MAPK10, PRRT3, PDE3B, PRRG4, DOK5, TRDMT1, TRIM59, LLPH, MFSD2B,
POP4, FBN2, HOXC10, LYG1, SYT1, KRT36, HCAR1, TLE4, SLC14A2, GLI3, EIF4A2, KIAA1217, PTPRE, MTERF2, LSM11, RXFP1, ATP12A, RAI14, OR5AR1, ABCB4, RELL1, INHBE, LOC102723903, GRAMD1B, TRIM65,
TRMT44, ELOVL7, MGAM, MRGPRX1, GXYLT2, ANTXR1, GNG12, MYL2, NRP1, E2F1, SATB1, GPI, B3GALT2, BPIFA2, FGD5, EI24, H2BC18, TRIB2, NR3C2, PIN4, CCN1, WDR62, TMEM200A, KHDRBS3, ATF7,
WDR11, WNT10A, TDRD1, ABRA, SETD4, IREB2, CTSW, ZSCAN10, RAG1, DLL4, ERBIN, GPR161, OSMR, RGN, NCALD, CDH1, LRRC19, REM1, HSD17B6, CNOT7, PRSS38, RDM1, SYCE2, SEPTIN7, DSC3,
RBBP4, DKK3, SIX5, HOXD13, ZNF569, TRHDE, RBM48, TNFSF15, PUS7L, TLE1, NUDT4, AMHR2, CAP1, TOX, PHAF1, SLC8B1, PCDHB4, ITGA5, CCDC25, SAA2-SAA4, OR4D5, TSLIG3A, DMRT2, TMEM240, GALNT9,
DLX4, MSRB2, PCDHA9, EIF2B1, AP4E1, STAC2, C6orf163, H2BC4, ICA1, ADNP, AAMDC, PRSS12, OR11L1, PABPC5, SLC39A11, IL18R1, IER5, CBX1, TCF4, PGM2, KCNMB3, DSG2, PCDHA12, THBS4, IGFBP4,
ABCG8, BPIFB2, CYP2F1, ICAM1, SMNDC1, PLA2G3, RNF24, NR3C1, DHH, ENAM, MAN1C1, ARHGAP25, METTL6, FEZF2, CHMP2B, ANKRD29, PACS1, IKZF5, CDS1, CC2D1B, MAPK1, ATP1B1, AIPL1, CCN2, FBXL5,
TWF2, RIC1, HP1BP3, CORT, OR6B1, OR1B1, COMMD2, PITX3, ALDH1B1, FBRSL1, C8orf34, SCAMP5, TMOD4, LDB2, ORC1, RAD21, IL7R, EFCAB6, LIPN, NEU3, LMO4, MBNL2, UBA1, IPMK, TMEM221,
MYLIP, C17orf67, C2CD4C, OXCT1, IL20RB, PDCD1LG2, AKAP3, PILRB, CCND3, SSTR4, ADNP2, SLC24A1, PDE4A, ZBTB33, SLAMF6, DOC2A, CNTN3, PEX10, DTWD1, LOXL4, WNT5B, C1QB, PTK2, TMEM160, SPTBN4,
L3HYPDH, TMEM44, SLC8A1, ZNF260, CLSTN2, FBLN2, CCNYL1, ZNF496, FABP6, TBC1D24, IGSF9B, BMPER, CCDC73, MOB1B, GPR176, NDST3, CFAP36, NIPAL1, TESMIN, MAN2A1, BARX1, FGF21, NGF, SLC60A1, USP36,
RXRG, MMP16, C7, PRPF4, OR9A2, PCDHA11, EFR3A, TMEM82, CDCA3, UBE2I, NEUROD6, DLX3, CCL4, CENPB, ARFIP2, EIF2AK4, NEMP2, USP2, CDH18, RARG, RLN3, SCN2A, PPID, NPM3, RBL1,
NFYA, NCK1, SLC25A46, NSL1, GATD1, MEF2D, LCT, RHPN2, NPAT, ALDH3A1, SLC1A2, B3GALT1, CEMIP, NFIX, NDST4, BRD9, AFAP1, SNX25, PCDHA3, NUDT19, NDUFAF8, SCAF11, TNFRSF13C, C9orf43, KIAA0825,
GPR33, SLC26A9, CBR3, TCEAL9, MMACHC, GPR82, RPGRIP1, PKNOX2, MRPL1, CYSLTR2, ADGRA1, HAUS7, SOAT2, SOBP, ANKRD53, IL9R, GDF7, UBE2C, ALOX12B, SERPINI1, YPEL3, BTG2, PCDHB12, CHL1, RGS12,
ETV5, SHISA5, SACK1A, MED9, RPRM, RPH3AL, SCAI, PSD3, ABRAXAS1, KIF22, GRP, TST, PDE1A, DENND1C, GPR146, ARHGAP26, GADD45B, INPP5D, QTMAN, RHCG, SULF2, AK2, VPS13A, BTBD8, ABCB6,
ZMIZ2, HIGD1C, TUSC1, SPINT1, CIBAR1, PDLIM5, PCSK5, FAM162B, OSBPL11, E2F8, PDAP1, ZNRF4, BMERB1, HTR5A, PPP1R18, ZBTB16, FCER2, CTDSPL2, ID2, POLR2C, PAPLN, RBMX, UBQLN3, DCAF6, PLCL2,
CYB561, SRP68, ATP8B2, ZDHHC9, ZNF507, DLG1, ACSM2A

Low expression (412):
PDK4 RPP30 C16orf54 LAT2 TRMT1L ZC2HC1C MPZL3 CD5L GKAP1 KATNBL1 RAB44 MMP7 MCUR1 CFAP54 PLPP4 CNGA2 GARIN2 RPP21 TAS2R38 FMNL3 KERA DDX60 AVPR2 TBC1D10C ZNF503
QTGAL BMX DCK TGFBR2 LRRC27 ANKRD2 NID2 LGR5 BIRC5 TMEM260 MID1 RIOK1 LMCD1 LRRC43 DMRT3 XPC SIGLEC9 ZBTB7C TNN TAFA5 CARD9 ITGB1BP1 UPK1B BRICD5 CMC2
DPM3 C2orf68 FAM170B KCNG2 CNTLN BFSP1 ZNF521 RTL3 LRCH1 GSTM2 DNMT3B UBE2T KPNA7 HPCAL1 KLHDC8B EIF2B3 RAG2 PKD2L2 MCM9 DERL3 MICALL2 GJA8 ADAMTS18 FFAR4 SLC35D2
PDE8A SAXO4 AGPS ZMPSTE24 ZFAND2A ADGRF5 BBOX1 SLC38A10 CXCL10 SCPEP1 NRROS TMEM171 NAA80 SMPD2 DACH2 COL2A1 HEBP2 NAT10 GIMAP4 SPRYD4 TAS2R60 NUCB1 CALR3 CUL7 DNAJC19
HPSE2 MMP1 LIPH TAS2R16 ACTL6A GRHL2 ADAD2 INTS2 SPTB C12orf71 MUSK ACACB PHOX2A DDX11 DRC11 UBLCP1 FTMT SFRP2 ZNF618 INSL5 PLG CEP162 SLC17A2 RAB37 GCFC2
TAPBPL TLE2 ADAMTS19 USP18 KIF26B NKAIN2 EVX1 MRPL19 MAEL VWA3A PPFIA1 HOXB6 ZBTB49 NUBP2 KCTD21 ZNF217 MED19 TBXAS1 MROH6 COL6A6 LOC101929469 CAPN5 SEMA3D ADAMTS13 LSM3
DMBT1 TFPI EIF3F MYCBPAP LIN9 STAT2 ALKBH1 LRRC61 AKR1B10 CREB3L1 CASP8AP2 HACD4 ENOX2 KCP HMGA1 VSIG8 BET1 BLTP2 PNP GARIN5A DERA LSM10 TADA2B FAM216B CRYZ
STX18 PLA2R1 ESRP1 MORC4 RASSF6 CDR2 RASSF2 EPO DNAJC1 PIGF HBP1 ENO4 ACTR5 RTN4IP1 SYCE3 SGCA RPS6KA6 CD19 ALPG MESD ADAMTS12 RNASE6 CDC42EP5 KRTCAP2 TSHZ1
KDM5D RASIP1 GNG7 PAPPA2 GLT6D1 NRIP2 ZFP69 ANKFN1 ITPKB UFSP1 PIGV SLC25A25 ART4 TMCC2 OLIG3 DCLRE1C AGRN MRPS25 SCP2D1 CD53 RHBDF2 PAFAH1B3 MAP3K19 BLOC1S1 OR7C1
SDCBP2 C8orf58 TOMM40 CABP2 SRD5A3 TYW3 GREM1 GPR180 TBX2 EMCN FGF19 MRGPRG CCDC34 RFXANK KPRP FBLN7 AMER1 ANKRD6 EMILIN3 WWP2 PTPN13 CIB4 NEK5 MREG HAUS2
POLDIP3 SPTSSB SOS1 SLC4A1 VAV1 RADIL RNF223 MRGPRX3 SKIC3 NOC3L SPN ATG9B DPH6 ERCC8 AP5B1 DDB2 CST8 SLC67A2 ADGRF1 FAM174C ETFDH BCL2 EHHADH GTF3C5 SLC25A31
TIGD3 ZNF598 TBX15 DCT CRTAP ACRV1 GUCD1 AKR1D1 ERI1 C12orf60 GPX2 FHAD1 LYZL4 FKBP11 NUTF2 DDX3Y CRYBG2 PIK3AP1 ECI1 MTARC1 ZNF462 FCN1 EXD1 NOTCH4 HAUS4
XIRP2 ADPRH PLK3 CCNDBP1 NHS GLI2 ARRDC2 IDH2 MEIOC NDUFAF1 PALS1 TAL2 ALOX5 LMX1B ELOF1 AK4 DENND2C CBLN4 ANKUB1 HYAL1 DHRS13 SYNC DCAF10 TMED3 ISOC1
G6PD PPCDC AURKB NSUN4 HAPSTR1 YTHDC1 ALS2 BCL2L12 NCF4 RRAD USP8 BDKRB1 MFN2 TTC21A ARMC3 COL9A1 EARS2 BCHE MRPL13 CCT4 FAT1 RAB39A SH2D1B NAF1 NSRP1
TNIP3 ATAD2B WDR46 SLC51A MYH10 MMP15 SPEF1 POPDC2 LGALS8 KIF12 TONSL FEZF1 ATOX1 HAT1 HLX SPAG7 TBCD POLR3E POLR3K ADAMTS17 COLEC10 MIP SERPINF2 C1QL4 TNFRSF10A
UBE2O BATF METTL21A NMB CPN1 MYO3B FOSL1 CLK2 GPR156 WEE2 CHD7 OR13C8 SUCNR1 CDKL1 KBTBD3 DNAJB4 HPN RLBP1 KRT18 LRMDA IRX4 SGPP1 ADAM28 BBS7 RANBP17
SLC1A6 COA4 SCARA5 HTATIP2 TIMM23 ABT1 PRLHR REG1A TTC9C DNAJC25 CASP2 TAS2R46

Gene set: Postsubiculum, layer 3
